Organism: Homo sapiens
Source: Human Phenotype Ontology gene annotations

Genes with this phenotype in their diseases (4):
- ALDH4A1 (aldehyde dehydrogenase 4 family member A1): Hyperprolinemia type 2 (ORPHA:79101, occasional)
- ALDH7A1 (aldehyde dehydrogenase 7 family member A1): Pyridoxine-dependent-developmental and epileptic encephalopathy (ORPHA:3006, frequent)
- DPM1 (dolichyl-phosphate mannosyltransferase subunit 1, catalytic): DPM1-CDG (ORPHA:79322, occasional)
- PLPBP (pyridoxal phosphate binding protein): Pyridoxine-dependent-developmental and epileptic encephalopathy (ORPHA:3006, frequent)

Phenotype: Early onset absence seizures
Typical absence seizures starting before the age of 4 years.
Identifier: HP:0011152
Synonyms: Early onset petit mal seizures
Parent terms: is a Typical absence seizure
